Organism: Danio rerio
Source: Alliance of Genome Resources disease annotations
Evidence codes: IEA electronic annotation

Associated genes (1):
- isca2 (iron-sulfur cluster assembly 2): implicated via orthology, IEA based on ISCA2 (Hsa)

Disease: multiple mitochondrial dysfunctions syndrome 4
A multiple mitochondrial dysfunctions syndrome that is characterized by normal development for the first months of life, followed by progressive loss of motor and social skills with hypotonia, spasticity, and nystagmus, resulting in death in early childhood, and has material basis in autosomal recessive inheritance of homozygous or compound heterozygous mutation in the iron-sulfur cluster assembly 2 gene on chromosome 14q24.
Identifier: DOID:0080136
Synonyms: ISCA2-related condition; MMDS4
Parent terms: is a autosomal recessive disease; is a multiple mitochondrial dysfunctions syndrome
